microRNA set: GO0051525 nfat protein binding
Species: Mus musculus
Database: miEAA, miRWalk GO mature

microRNAs (12):
mmu-miR-106b-5p, mmu-miR-124-3p, mmu-miR-126a-3p, mmu-miR-126a-5p, mmu-miR-141-3p, mmu-miR-155-5p, mmu-miR-17-5p, mmu-miR-1a-3p, mmu-miR-200b-3p, mmu-miR-200c-3p, mmu-miR-20a-5p, mmu-miR-324-3p
